Set: PMC4015996-pone.0096615.s012.docx-0-Up
Species: Homo sapiens
Database: Enrichr library Rummagene signatures
Study: PMC4015996
Set type: gene sets mined from supplementary tables of open-access papers
Resource: https://rummagene.com/

Labelled up (13):
COL9A3, ANG, ACAN, APOD, COL9A1, CDKN1C, COL11A1, CD109, CA9, C1QTNF3, ANGPTL7, CCN2, BDKRB1
